NFE2 (Homo sapiens): relations recorded in MSigDB transcription factor motif sets

NFE2 controls expression of ABCA2; ABCB6; ABCD1; ABCF3; ABHD4; ABI3BP; ADAM15; ADRA1A; AKIRIN2; AKT1S1; AKT3; ALDOA; ALS2CL; AMBN; ANGPT1; ANGPTL4; ANKRD22; ANXA7; ARHGAP32; ARHGAP8; ASS1; ATL1; ATXN7L2; BACH1; BAG2.
NFE2 controls expression of BAZ2A; BCL3; BCL7A; BLMH; BNIP3; BTK; C11orf87; C1QTNF8; C2CD2L; CA7; CA9; CALB2; CAMKK1; CAPN12; CAPN6; CCT6B; CD44; CDH23; CDK9; CDKN1A; CELA1; CHN2; CHRNA2; CLASP1; CLC.
NFE2 controls expression of CLCN5; CLDN15; CLIC1; CLSTN3; CMAS; CNTD1; COA3; COBL; COL15A1; COL5A3; COQ8B; CPA6; CPNE8; CRYBA2; CRYGS; CST7; CYTOR; DCTN2; DDX17; DHRS3; DIAPH1; DIRAS1; DLX1; DOC2A; DPH1.
NFE2 controls expression of DRP2; DTNA; DTX2; DUSP13B; DYNC1H1; E2F3; EEF1A2; EIF4E; EIF4G1; ELMO3; EML3; ENO1; ENO3; EPHA2; ESRRG; ETV5; EYA1; EYA3; FAM184A; FBXO2; FBXO30; FBXO44; FBXW11; FGF11; FGF12.
NFE2 controls expression of FGF9; FHIT; FHL3; FLT1; FN1; FOSL1; GAA; GAB2; GABARAPL1; GADD45A; GADD45G; GALNS; GAPDH; GAST; GCAT; GGN; GLRX5; GNRHR2; GSE1; GSTP1; GTF2B; H1-0; HCLS1; HDAC3; HOXA11.
NFE2 controls expression of HS3ST2; HS3ST3B1; HS6ST2; HSPA9; HSPB8; ICAM2; ID2; IDS; IL10; IL18RAP; IL6; IPO11; IRAK1; ITM2B; ITPKC; JAZF1; KBTBD8; KCNA2; LAMA3; LAMC1; LCTL; LENEP; LIMK1; LINC02694; LINC02908.
NFE2 controls expression of LINC03124; LMOD1; LONRF3; LRP1B; LRRC2; LRRFIP2; LYVE1; MACO1; MAFF; MAP1A; MAP2; MAP2K1; MAP4; MAPK10; MAPK12; MAPRE3; MAST2; MDFI; MDM2; MEPCE; METAP1D; MFN2; MIR22HG; MITF; MLEC.
NFE2 controls expression of MMP19; MMP9; MMRN2; MNT; MT3; MYB; MYBPH; MYO10; N4BP1; NCDN; NDP; NDRG3; NECAB3; NEFH; NLGN3; NLK; NOTCH4; NR1D1; NRDC; NRIP3; NRN1L; NUDCD1; NUDT10; NUDT11; OMG.
NFE2 controls expression of OTUD7B; P2RX6; PADI4; PAGR1; PAK5; PAK6; PALS1; PCDH9; PCP4; PDE1B; PDE4D; PEA15; PEX11B; PFN1; PHF23; PHLDA2; PIANP; PKN3; PLCD1; PLEC; PLEKHH3; PLS3; POLD4; PPP1R9B; PPP2CA.
NFE2 controls expression of PPP2R2C; PRDM1; PRG4; PROCR; PRR7; PSMA1; PSMA3; PSMD1; PSMD11; PSMD12; PSMD2; PSMD7; PTPRN; PTPRR; PVALB; RAB13; RAB3D; RABEP1; RABGAP1L; RB1CC1; RBBP7; RBPMS; RCAN2; RELL2; RHOG.
NFE2 controls expression of RIN1; RIT1; ROM1; RTN3; RTN4RL2; S100A2; SCEL; SCRN1; SCUBE3; SEC24D; SEL1L3; SEPTIN4; SEPTIN9; SERPINB5; SFTPC; SGMS1; SH3BGRL2; SHC3; SKP1; SLC11A1; SLC16A6; SLC22A18; SLC22A18AS; SLC25A51; SLC26A1.
NFE2 controls expression of SLC31A1; SLC38A3; SLC7A8; SLITRK6; SMPX; SNCB; SNCG; SNX10; SPATS2; SPEG; SPRED1; SPTA1; SQSTM1; SRC; ST3GAL2; STMN2; SV2B; SYN1; SYNGR1; SYNPO; SYT2; SYTL1; TBC1D17; TBL1X; TBL1Y.
NFE2 controls expression of TBXAS1; TEAD1; TENT5B; TEX19; TIAL1; TINAG; TINAGL1; TLL1; TLX2; TMCC1; TMEM151A; TNRC6A; TNXB; TOB1; TRAF3; TTC1; TTC28; TTLL7; TUBA1C; TUBA4A; TUBA4B; TUBB4A; USP13; VAPA; VASP.
NFE2 controls expression of VAT1; VDR; VEGFD; VEZF1; WDFY3; WDFY3-AS2; WDR81; XPOT; YIF1A; YWHAG; ZBTB32; ZBTB37; ZC2HC1C; ZCWPW1; ZFAND5; ZNF217; ZNF830.
NFE2 has its expression controlled by AR; GATA1; HNF4A; LEF1; LMO2; MYB; NR6A1; PITX2; SMAD1; TCF3; ZEB1.